cell surface receptor signaling pathway (GO:0007166)
Drosophila melanogaster, FlyEnrichr library GO Biological Process GeneRIF

Set type: genes linked to the term through PubMed papers that mention both

Genes (13):
chic nmo Rab8 Apc2 N anchor pk spdo shg brat strat wit fra
